# LINC01018

Organism: Homo sapiens
Source: Enrichr library lncHUB lncRNA Co-Expression
Set type: genes whose expression correlates most with the named gene across public RNA-seq samples
Resource: https://amp.pharm.mssm.edu/lnchub/

Genes (100):
ARG1, A1BG, CFHR2, ITIH1, ACOT12, HP, CYP2C9, MAT1A, HPR, SLC2A2, APOC3, SLC25A47, CYP2B6, F11, HSD17B6, GCKR, CFHR4, ITIH4, C6, HORMAD2, HAO1, HAAO, TFR2, ABCB4, APOF,
MASP2, RDH16, PLG, SERPIND1, CYP4A22, GYS2, PIPOX, C8B, ADH4, ABCG5, F7, SLC22A25, APOA5, OTC, KLKB1, HPX, TTPA, NR1I3, CPN2, DAO, PROZ, PXMP2, SAA4, SLC38A4, GPLD1,
PLGLB1, SLC27A5, HSD17B13, SARDH, PFKFB1, ANG, SERPINA11, CYP2C8, AGXT, ABCB11, SERPINA10, AFM, AKR1D1, CYP8B1, F9, ABCA6, CPB2, LPA, ACSM5, ADH1A, INHBC, SLC10A1, ARID3C, CYP2A13, UPB1,
SERPINA4, TLCD4, HRG, SLC38A3, IL27, DPYS, GBP7, F2, PON1, F13B, UGT2B10, SLCO1B1, FETUB, SERPINC1, TDO2, MST1, F12, C8A, SPRYD4, ALB, RBP4, SLC22A1, PLGLB2, CYP4F2, ABCG8
